TNFR1-induced NF-kappa-B signaling pathway
Rattus norvegicus, Reactome, Enrichment Map gene sets

Identifier: 10186391
Note: members projected from human orthologs

Genes (28):
- Birc2 (baculoviral IAP repeat-containing 2)
- Birc3 (baculoviral IAP repeat-containing 3)
- Chuk (component of inhibitor of nuclear factor kappa B kinase complex)
- Cyld (CYLD lysine 63 deubiquitinase)
- Ikbkb (inhibitor of nuclear factor kappa B kinase subunit beta)
- Ikbkg (inhibitor of nuclear factor kappa B kinase regulatory subunit gamma)
- Map3k7 (mitogen activated protein kinase kinase kinase 7)
- Optn (optineurin)
- Otud1 (OTU deubiquitinase 1)
- Otud7b (OTU deubiquitinase 7B)
- Rack1 (receptor for activated C kinase 1)
- Rbck1 (RANBP2-type and C3HC4-type zinc finger containing 1)
- Ripk1 (receptor interacting serine/threonine kinase 1)
- Rnf31 (ring finger protein 31)
- Spata2 (spermatogenesis associated 2)
- Tab1 (TGF-beta activated kinase 1/MAP3K7 binding protein 1)
- Tab2 (TGF-beta activated kinase 1/MAP3K7 binding protein 2)
- Tab3 (TGF-beta activated kinase 1 (MAP3K7) binding protein 3)
- Tnf (tumor necrosis factor)
- Tnfaip3 (TNF alpha induced protein 3)
- Tnfrsf1a (TNF receptor superfamily member 1A)
- Tradd (TNFRSF1A-associated via death domain)
- Traf1 (TNF receptor-associated factor 1)
- Traf2 (Tnf receptor-associated factor 2)
- Usp2 (ubiquitin specific peptidase 2)
- Usp21 (ubiquitin specific peptidase 21)
- Usp4 (ubiquitin specific peptidase 4)
- Xiap (X-linked inhibitor of apoptosis)
